# MP0010639 altered tumor pathology

Organism: Mus musculus
Source: Enrichr library MGI Mammalian Phenotype Level 3
Set type: genes associated with a phenotype

Genes (165):
Chek1, Cxcr3, Nf2, Itga6, Mtes1, Lepr, Smad3, Postn, Etv4, Mmtp3, H2ax, Cdh13, Cdk4, Msh2, Ctsz, Ltsd8, Mmtp1, Msmb, Mmp11, Il1b, Igh, Ltsd1, Sluc23, Gzma, Foxn1,
Fgfr4, Bhlha15, Tsc1, Cebpb, Sluc29, Epha2, Adam15, Mmp2, Mmp9, Tbx21, Rcan1, Ifnb1, Sluc21, Cxcl16, Cybb, Fasl, Sluc15, Casp1, Bcl11b, Iqgap1, Msi2, Cd248, Fbln5, Itgb1, Igf1,
Runx1, Pten, Apobec3, Arhgef4, Cxcr2, Sluc16, Itgal, PLDMQ3, Ky, Pik3cb, Lig4, Sluc24, Plg, Plau, Muc1, Sluc26, Ccr2, Sluc10, Sluc25, Brca2, Npm1, Trp53, Cdkn1a, Hr, Paqr3,
Hmgn1, Mgat5, Cebpa, Fntb, Skil, Gpr68, Rnf19b, Pgf, Rbpj, Apc, Sluc19, PLDMQ1, Gzmb, Map3k1, Shc1, Rr149356, Tom1l2, Sparc, Il12rb2, Pdcd1lg2, Hunk, Nos2, Plk3, Cks1b, Cd226,
Fos, Kras, Ace, Mtbp, Sell, Htatip2, Stk11, Tnfrsf10b, Ctsb, Hprt1, Itgb3, Lyst, Mfge8, Fut7, Ralgds, Icam1, Cdkn2a, Prf1, Stat3, Rgs5, Cdh1, Dmtf1, Tnfsf10, Sirt1, Cst3,
Sluc12, DMQ4, Ifnar1, Adamts12, E2f1, Sluc17, Ets2, Prdx1, Rb1, Mmtp2, H19, Ptger1, PLDMQ2, Ptk2, Erbb2, Hic1, Vegfd, Atf2, Ifng, Il1a, Ltsd3, Adipoq, Sluc1, Tgm2, Lep,
DEAR1, Fzr1, Ptger2, Rhoc, Hcst, Antxr1, Gadd45a, Cdkn1b, Men1, Thbs1, Ifngr1, Hip1, F2rl1, Ticam1, Hif1a
